# Davis-Wells syndrome

Organism: Rattus norvegicus
Source: Rat Genome Database disease ontology annotations
Evidence codes: ISO sequence orthology

A syndrome characterized by mild cognitive impairment, dysmorphism featuring oculoauricular abnormalities, and developmental defects involving genitourinary and digestive tracts that has material basis in homozygous or compound heterozygous mutation in the CACHD1 gene on chromosome 1p31.

Genes annotated directly (1):
- Cachd1 (cache domain containing 1): ISO from ClinVar; ISO from OMIM

Identifier: DOID:0070692
Parent terms: is a autosomal recessive disease; is a syndrome
